GO term: negative regulation of chaperone-mediated autophagy
Species: Sus scrofa
Database: Gene Ontology annotations
Description: Any process that stops, prevents or reduces the frequency, rate or extent of chaperone-mediated autophagy.
Identifier: GO:1904715
Synonyms: down regulation of chaperone-mediated autophagy; down-regulation of chaperone-mediated autophagy; downregulation of chaperone-mediated autophagy
Parent terms: is a negative regulation of autophagy; is a negative regulation of protein catabolic process; is a regulation of chaperone-mediated autophagy
Regulates: negatively regulates chaperone-mediated autophagy
Aspect: biological process
Evidence codes: IEA electronic annotation

Genes annotated directly (3):
- SNRNP70 (small nuclear ribonucleoprotein U1 subunit 70): involved in, IEA
- SNCA (synuclein alpha): involved in, IEA
- CTSA (cathepsin A): involved in, IEA
